Organism: Drosophila melanogaster
Source: Alliance of Genome Resources disease annotations
Evidence codes: IEA electronic annotation

Associated genes (1):
- Rab7 (Rab7): implicated via orthology, IEA based on RAB7A (Hsa), Rab7 (Mmu)

Disease: Charcot-Marie-Tooth disease type 2B
A Charcot-Marie-Tooth disease type 2 that has material basis in heterozygous mutation in the RAB7 gene on chromosome 3q21.
Identifier: DOID:0110159
Synonyms: Charcot-Marie-Tooth disease, autosomal dominant, type 2B; Charcot-Marie-Tooth disease, axonal, Type 2B; Charcot-Marie-Tooth disease, neuronal, Type 2B; Charcot-Marie-Tooth Neuropathy, Type 2B; CMT 2B; CMT2B
Parent terms: is a Charcot-Marie-Tooth disease type 2; is a autosomal dominant disease
